Organism: Homo sapiens
Source: DGIdb

Targets (4):
- ATAD5 (ATPase family AAA domain containing 5): DTC
- BAZ2B (bromodomain adjacent to zinc finger domain 2B): DTC
- GMNN (geminin DNA replication inhibitor): DTC
- KDM4A (lysine demethylase 4A): DTC

Compound: 5-NITRO-[1,10]PHENANTHROLINE
